piebaldism
Drosophila melanogaster, Alliance of Genome Resources disease annotations

An integumentary system disease characterized by congenital absence of melanocytes in areas of the skin and hair that has material basis in heterozygous mutation in the KIT gene on chromosome 4q12.

Identifier: DOID:3263
Synonyms: cutaneous albinism; partial albinism; PBT; piebald trait
Parent terms: is a autosomal dominant disease; is a Albinism
Child terms with annotated genes: Griscelli syndrome (2)
Evidence codes: IEA electronic annotation

Associated genes (4):
- esg (escargot): implicated via orthology, IEA based on SNAI2 (Hsa)
- Pvr (PDGF- and VEGF-receptor related): implicated via orthology, IEA based on KIT (Hsa)
- sna (snail): implicated via orthology, IEA based on SNAI2 (Hsa)
- wor (worniu): implicated via orthology, IEA based on SNAI2 (Hsa)

Further genes annotated to more specific terms (2):
- didum (dilute class unconventional myosin)
- Rab27 (Rab27)
